Organism: Homo sapiens
Source: Harmonizome dataset GO Biological Process Annotations 2023
Set type: biological process
Association: gene-biological process associations from curated gene annotations
Measurement: association by literature curation

Genes (14):
- DDX11 (DEAD/H-box helicase 11)
- NOL11 (nucleolar protein 11)
- SMARCB1 (SWI/SNF related BAF chromatin remodeling complex subunit B1)
- SIRT7 (sirtuin 7)
- IPPK (inositol-pentakisphosphate 2-kinase)
- MTOR (mechanistic target of rapamycin kinase)
- MARS1 (methionyl-tRNA synthetase 1)
- NUCLEOLIN (nucleolin multifunctional protein)
- PIH1D1 (PIH1 domain containing 1)
- MACROH2A2 (macroH2A.2 histone)
- SMARCA4 (SWI/SNF related BAF chromatin remodeling complex subunit ATPase 4)
- MACROH2A1 (macroH2A.1 histone)
- PWP1 (PWP1 homolog, endonuclein)
- NOP53 (NOP53 ribosome biogenesis factor)

Gene list: regulation of transcription of nucleolar large rRNA by RNA polymerase I
Any process that modulates the frequency, rate or extent of transcription of nuclear large rRNA transcript from RNA polymerase I promoter. (Gene Ontology, GO_1901836)
Link: http://amigo.geneontology.org/amigo/term/GO_1901836
